decreased litter size
Rattus norvegicus, Rat Genome Database, Mammalian Phenotype annotations

fewer live born pups in a litter compared to average

Identifier: MP:0001935
Synonyms: small litter size
Parent terms: is a reduced fertility; is a abnormal litter size

Genes whose perturbation gives this phenotype (5):
- Acr (acrosin): PMID:28859281
- Cyp2c11 (cytochrome P450, subfamily 2, polypeptide 11): PMID:29444903
- Fh (fumarate hydratase): PMID:27556703
- Mmp12 (matrix metallopeptidase 12): PMID:27807143
- Nkx3-1 (NK3 homeobox 1): PMID:33368416
